Organism: Homo sapiens
Source: Enrichr library Rare Diseases GeneRIF ARCHS4 Predictions
Set type: genes associated with a disease
Resource: https://www.ncbi.nlm.nih.gov/gene/about-generif

Genes (200):
ABCA2, ABR, ACAP3, ACIN1, ADAM11, ADD1, ADGRB2, ADGRL1, AGAP2, AGAP3, ANAPC2, ANKRD52, ARHGAP33, ARHGAP35, ARHGEF25, ASPNAT, ATP1A3, ATXN2L, ATXN7L3, BAZ2A, BRSK1, BSN, BTBD2, CA11, CABIN1,
CADM3, CALM3, CAMK2A, CAMKK2, CAMTA2, CASKIN1, CDC42BPB, CEND1, CHD3, CHD5, CIC, CLSTN3, CNTNAP1, CPLX1, CPLX2, CREBBP, CRTC1, DGKZ, DIRAS1, DLG4, DNAJB2, DNM1, DYNLL2, EVI5L, FAIM2,
FAM163B, FAM168A, FBXL16, FBXO41, GABBR1, GABRD, GAK, GAS7, GDI1, GIT1, GNB1, GRIN1, GSK3A, HCFC1, HCN2, HECTD4, HUWE1, IDS, INTS1, IQSEC1, KCNC3, KCNH3, KCNJ9, KCNQ2, KDM2A,
KDM5C, KIAA0513, KIF1A, KIF5A, KIFC2, KLC2, KMT2B, KMT2D, LENG8, LGI3, LMTK3, LYNX1, MADD, MAN2C1, MAP3K10, MAPK8IP1, MAPK8IP2, MAPK8IP3, MAPRE3, MEGF8, MGRN1, MINK1, MLLT6, MPRIP, MTCL2,
MTSS2, NCDN, NCOR2, NCS1, NDRG2, NGEF, NISCH, NPIPA1, NPTXR, NRXN2, NUMA1, PACS1, PACSIN1, PCNX3, PDZD4, PHYHIP, PI4KA, PIP5K1C, PKD1, PKD1P1, PLEKHM2, PNMA8B, POM121, PPFIA3, PPFIA4,
PPP1R12C, PPP1R9B, PPP2R2C, PPP3R1, PRKAR1B, PRPF8, PRR12, PRRC2A, PRRC2B, PSD, PTPN23, RAI1, RALGDS, RAP1GAP, RERE, REXO1, RHOBTB2, RIMS3, RP11-958N24.1, RP5-1187M17.10, RUNDC3A, SBF1, SCAF1, SCAMP5, SEC16A,
SEPTIN5, SETD1A, SF1, SGSM2, SH3GLB2, SHISA7, SIN3B, SKI, SLC12A5, SLC17A7, SLC22A17, SLC25A23, SLC8A2, SNCB, SNPH, SNRNP70, SPTAN1, SPTBN2, SPTBN4, SRCAP, SREBF2, SRRM2, STMN3, STX1B, SUPT6H,
SYMPK, SYN1, SYNGAP1, SYNGR1, TAOK2, TBC1D9B, THRA, TLE5, TMEM151B, TNK2, TNPO2, TOM1L2, TPPP, TRRAP, TUBB4A, UBR4, ULK1, UNC13A, UNC5A, UPF1, WNK1, ZC3H7B, ZER1, ZMIZ2, ZSWIM8

Gene list: Dyssynergia cerebellaris myoclonica
